angiotensin type I receptor activity (GO:0001596)
Mus musculus, miEAA, GO Annotations indirect mature

microRNAs (1):
- mmu-miR-3065-5p
